# developmental and epileptic encephalopathy 104

Organism: Rattus norvegicus
Source: Rat Genome Database disease ontology annotations
Evidence codes: ISO sequence orthology

A developmental and epileptic encephalopathy characterized by developmental delay in the first few months of life and drug-resistant focal and generalized tonic-clonic seizures that has material basis in heterozygous mutation in the ATP6V0A1 on chromosome 17q21.

Genes annotated directly (1):
- Atp6v0a1 (ATPase H+ transporting V0 subunit a1): ISO from OMIM; ISO from ClinVar PMID:21832060

Identifier: DOID:0070390
Synonyms: DEE104; early infantile epileptic encephalopathy 104
Parent terms: is a autosomal dominant disease; is a developmental and epileptic encephalopathy
